Gene set: Multiple pterygium syndrome Escobar type
Species: Homo sapiens
Database: Enrichr library Rare Diseases AutoRIF ARCHS4 Predictions
Set type: genes associated with a disease
Resource: https://amp.pharm.mssm.edu/geneshot/

Genes (200):
ENO3, SHISA4, ASB15, SNTA1, LDB3, ALPK3, MYL11, ART1, RPL3L, FXYD1, ITGA7, MYOT, PPDPFL, SMTNL2, SYPL2, APOBEC2, PYGM, LRRC14B, C10orf71, KLHL31, TRDN, MYF6, RPL7P3, HSPB2-C11orf52, SYNPO2L,
CASQ2, PPP1R3C, TNNI1, PTP4A3, SVIL, LRRC39, UCP3, CA3, JPH1, YIPF7, PDLIM3, CAP2, XIRP1, NEB, PPP1R3A, SYNM, ASB5, NRAP, CALML6, ANKRD23, CKMT2, CH17-472G23.4, ASB10, TNNC2, SLN,
MYOZ1, PFKFB1, HJV, MYBPC1, JPH2, XIRP2, MYO18A, ACTN3, FBXO40, PRKACA, MYOZ2, TMEM52, MSS51, SRPK3, HSPB8, MYL3, TCEA3, SGCA, ZBTB47, PGAM2, COQ8A, MYOZ3, RYR1, TNNT3, BIN1,
HSPB6, SMCO1, MYBPC2, ATP2A2, MYH1, DCAF6, HSPB7, COX6A2, TMEM38A, GPD1L, HRC, FITM1, GAMT, CACNG1, ART3, FBP2, KIF1C, SH3BGR, ATP1B4, NEXN, RTN2, TRIM63, VGLL2, STAC3, PGM1,
DUSP26, ADSS1, MYOM1, ANKRD2, ABRA, CACNB1, TCAP, ADPRHL1, PFKM, MYADML2, PPP1R12B, CLIC5, FYCO1, OGDH, LMOD2, S100A1, KCNJ12, ABLIM2, RBM24, SEMA6C, KLHL38, AMPD1, CLCN1, CKM, ATP2A1,
SYNPO, SMPX, DHRS7C, ASB2, DES, OPTN, SRL, HHATL, MYO18B, SCN4A, CACNA1S, USP13, TNNT1, TNNI2, NT5C1A, UNC45B, AGL, NMRK2, OBSCN, AC013461.1, CHRND, TMOD4, GYS1, PLPP7, ACTA1,
KLHL40, MYOG, SGCG, CSRP3, MYH7, PROB1, LRRC20, CAND2, MYOM2, TPM2, SPEG, MYLK2, DUSP13B, SLC25A4, ACTN2, TXLNB, KBTBD12, CAVIN4, CMYA5, ASB11, MYL1, CTNNA3, SMYD1, MYPN, STYXL2,
FHL3, LRRC2, CFL2, SMTNL1, MYH2, PERM1, DUSP29, FHL1, RP11-451G4.2, YBX3, TACC2, PACSIN3, RP11-766F14.2, CASQ1, TRIM54, CORO6, MB, PEBP4, PRKAG3, TNNC1, TTN, KLHL41, MYOM3, MAP4, PDE4DIP
